# autosomal recessive osteopetrosis 5

Organism: Drosophila melanogaster
Source: Alliance of Genome Resources disease annotations
Evidence codes: IEA electronic annotation

An osteopetrosis characterized by autosomal recessive inheritance that has material basis in mutation in the OSTM1 gene on chromosome 6q21.

Associated genes (1):
- CG14969 (uncharacterized protein): implicated via orthology, IEA based on OSTM1 (Hsa), Ostm1 (Mmu)

Identifier: DOID:0110939
Synonyms: infantile malignant osteopetrosis 3; OPTB5; OSTM1-RELATED CONDITION
Parent terms: is a autosomal recessive disease; is a osteopetrosis
